Organism: Homo sapiens
Source: Probes & Drugs

Targets (8):
- MEN1 (menin 1): biochemical pActivity 5.4
- PTPN11 (protein tyrosine phosphatase non-receptor type 11): biochemical pActivity 5.65
- AMPC: biochemical pActivity 5.55
- GAA (alpha glucosidase): biochemical pActivity 4.25
- LEF: biochemical pActivity 4.5
- MAPT (microtubule associated protein tau): biochemical pActivity 5.03
- KMT2A (lysine methyltransferase 2A): biochemical pActivity 5.4
- LMNA (lamin A/C): biochemical pActivity 4.5

Compound: WAY-625849
